Organism: Homo sapiens
Source: Enrichr library Rummagene transcription factors
Set type: gene sets mined from supplementary tables of open-access papers
Resource: https://rummagene.com/

Genes (33):
- ZBTB7B (zinc finger and BTB domain containing 7B)
- PTEN (phosphatase and tensin homolog)
- SPDEF (SAM pointed domain containing ETS transcription factor)
- IFNA16 (interferon alpha 16)
- IFNA8 (interferon alpha 8)
- NOTCH4 (notch receptor 4)
- TRAP1 (TNF receptor associated protein 1)
- IFNA7 (interferon alpha 7)
- IFNA14 (interferon alpha 14)
- CDK9 (cyclin dependent kinase 9)
- IFNA1 (interferon alpha 1)
- TSC22D3 (TSC22 domain family member 3)
- MACROH2A1 (macroH2A.1 histone)
- IFNA5 (interferon alpha 5)
- CTBP2 (C-terminal binding protein 2)
- IFNA17 (interferon alpha 17)
- IFNA6 (interferon alpha 6)
- IFNA4 (interferon alpha 4)
- IFNA13 (interferon alpha 13)
- KCNN4 (potassium calcium-activated channel subfamily N member 4)
- PIK3R1 (phosphoinositide-3-kinase regulatory subunit 1)
- IL2 (interleukin 2)
- PHLPP1 (PH domain and leucine rich repeat protein phosphatase 1)
- TGM2 (transglutaminase 2)
- IFNA10 (interferon alpha 10)
- IFNA21 (interferon alpha 21)
- IFNA2 (interferon alpha 2)
- MDGA2 (MAM domain containing glycosylphosphatidylinositol anchor 2)
- PDCD4 (programmed cell death 4)
- IRF9 (interferon regulatory factor 9)
- FOSL2 (FOS like 2, AP-1 transcription factor subunit)
- KDM3A (lysine demethylase 3A)
- STAT1 (signal transducer and activator of transcription 1)

Set: PMC10236829-12885 2023 10961 MOESM3 ESM.pdf-14-ATF2 ATF2
Study: PMC10236829
